Membranoproliferative glomerulonephritis type 2
Homo sapiens, Enrichr library Rare Diseases AutoRIF Gene Lists

Set type: genes associated with a disease
Resource: https://amp.pharm.mssm.edu/geneshot/

Genes (114):
- CFH (complement factor H)
- CDKN1B (cyclin dependent kinase inhibitor 1B)
- CR1 (complement C3b/C4b receptor 1 (Knops blood group))
- RPE (ribulose-5-phosphate-3-epimerase)
- CD46 (CD46 molecule)
- MGP (matrix Gla protein)
- C2 (complement C2)
- CAST (calpastatin)
- BAD (BCL2 associated agonist of cell death)
- CGN (cingulin)
- FH (fumarate hydratase)
- THY1 (Thy-1 cell surface antigen)
- C5 (complement C5)
- ERBB2 (erb-b2 receptor tyrosine kinase 2)
- TNF (tumor necrosis factor)
- CCR5 (C-C motif chemokine receptor 5)
- CFHR3 (complement factor H related 3)
- KIT (KIT proto-oncogene, receptor tyrosine kinase)
- ANG (angiogenin)
- CFB (complement factor B)
- CXCL9 (C-X-C motif chemokine ligand 9)
- NOS2 (nitric oxide synthase 2)
- CD14 (CD14 molecule)
- SYNPO (synaptopodin)
- HLA-B (major histocompatibility complex, class I, B)
- GNS (glucosamine (N-acetyl)-6-sulfatase)
- MKI67 (marker of proliferation Ki-67)
- C4A (complement C4A (Chido/Rodgers blood group))
- EGFR (epidermal growth factor receptor)
- PKD2 (polycystin 2, transient receptor potential cation channel)
- CD19 (CD19 molecule)
- FAS (Fas cell surface death receptor)
- PIGN (phosphatidylinositol glycan anchor biosynthesis class N)
- C3 (complement C3)
- VEGFA (vascular endothelial growth factor A)
- CD55 (CD55 molecule (Cromer blood group))
- ACR (acrosin)
- C4B (complement C4B (Chido/Rodgers blood group))
- PI3 (peptidase inhibitor 3)
- DCN (decorin)
- CFI (complement factor I)
- AGA (aspartylglucosaminidase)
- ACE (angiotensin I converting enzyme)
- VWF (von Willebrand factor)
- CD68 (CD68 molecule)
- WT1 (WT1 transcription factor)
- CD2 (CD2 molecule)
- BCR (BCR activator of RhoGEF and GTPase)
- NUCLEOLIN (nucleolin multifunctional protein)
- PTS (6-pyruvoyltetrahydropterin synthase)
- CRP (C-reactive protein)
- EPCAM (epithelial cell adhesion molecule)
- MPO (myeloperoxidase)
- TTPA (alpha tocopherol transfer protein)
- CD44 (CD44 molecule (IN blood group))
- STAT3 (signal transducer and activator of transcription 3)
- CCL5 (C-C motif chemokine ligand 5)
- GPT (glutamic--pyruvic transaminase)
- MAL (mal, T cell differentiation protein (MAL blood group))
- HLA-A (major histocompatibility complex, class I, A)
- THBS1 (thrombospondin 1)
- MEFV (MEFV innate immunity regulator, pyrin)
- INS (insulin)
- ICAM1 (intercellular adhesion molecule 1)
- IL10 (interleukin 10)
- CD4 (CD4 molecule)
- POLE (DNA polymerase epsilon, catalytic subunit)
- PDGFRB (platelet derived growth factor receptor beta)
- NPHS1 (NPHS1 adhesion molecule, nephrin)
- C1S (complement C1s)
- EGF (epidermal growth factor)
- LCN2 (lipocalin 2)
- TSLP (thymic stromal lymphopoietin)
- REN (renin)
- EGR1 (early growth response 1)
- TGFB1 (transforming growth factor beta 1)
- RAN (RAN, member RAS oncogene family)
- PTGS2 (prostaglandin-endoperoxide synthase 2)
- KY (kyphoscoliosis peptidase)
- AGTR2 (angiotensin II receptor type 2)
- CD34 (CD34 molecule)
- PCNA (proliferating cell nuclear antigen)
- CDKN1A (cyclin dependent kinase inhibitor 1A)
- SRI (sorcin)
- CD5 (CD5 molecule)
- MPG (N-methylpurine DNA glycosylase)
- TLR3 (toll like receptor 3)
- HP (haptoglobin)
- CCL2 (C-C motif chemokine ligand 2)
- TG (thyroglobulin)
- TRPM2 (transient receptor potential cation channel subfamily M member 2)
- CFHR5 (complement factor H related 5)
- SERPING1 (serpin family G member 1)
- PDGFB (platelet derived growth factor subunit B)
- RARA (retinoic acid receptor alpha)
- SMS (spermine synthase)
- C6 (complement C6)
- FGF2 (fibroblast growth factor 2)
- CD59 (CD59 molecule (CD59 blood group))
- CIC (capicua transcriptional repressor)
- CFHR2 (complement factor H related 2)
- SCD (stearoyl-CoA desaturase)
- CCN2 (cellular communication network factor 2)
- C9 (complement C9)
- CFHR1 (complement factor H related 1)
- DGKE (diacylglycerol kinase epsilon)
- ABO (ABO, alpha 1-3-N-acetylgalactosaminyltransferase and alpha 1-3-galactosyltransferase)
- C7 (complement C7)
- NMS (neuromedin S)
- NPHS2 (NPHS2 stomatin family member, podocin)
- CASP8 (caspase 8)
- ADAMTS13 (ADAM metallopeptidase with thrombospondin type 1 motif 13)
- PGD (phosphogluconate dehydrogenase)
- CXCL10 (C-X-C motif chemokine ligand 10)
